Organism: Homo sapiens
Source: TransmiR v3, literature

Activated microRNAs (1):
- hsa-mir-9-2: PMID 23045246

Transcription factor: PROX1 (prospero homeobox 1)
